Organism: Homo sapiens
Source: Enrichr library Rare Diseases AutoRIF ARCHS4 Predictions
Set type: genes associated with a disease
Resource: https://amp.pharm.mssm.edu/geneshot/

Genes (200):
TPP1, SLC16A3, MMP14, HMOX1, CD4, C1QA, NPL, CYBB, SLC49A3, EMILIN2, TYMP, SDF4, FURIN, FOLR2, SNX9, SPI1, TREM2, ITGB5, EHBP1L1, LRP10, ADAP2, BCL3, TICAM1, PLAUR, GRINA,
ARAP1, LASP1, ENG, AP5B1, STK40, TGFB1, MSC, AMDHD2, CCR1, GPR84, SLC43A2, GPNMB, TNIP1, LGMN, MMP9, DRAM1, SIGLEC9, ASAH1, TOM1, TMEM127, DAB2, EHD1, OSCAR, FLVCR2, ABCD1,
CREG1, TBC1D2, C5AR1, CYP27A1, RAB35, C3AR1, TFE3, MMP19, METRNL, HEXB, CTSB, PLEKHM2, CAPG, LHFPL2, SQSTM1, PLD3, TNFRSF1B, ACP5, CD163, NPC2, WDR1, UAP1L1, MGAT1, ISY1-RAB43, ZDHHC5,
AMPD3, CLCN7, LRP1, CHPF2, CAPZB, HEXA, RAB20, SPHK1, TLR2, CHMP4B, ARHGEF11, C1QC, CTSL, PLEKHO2, SBNO2, GNS, PNPLA6, VSIG4, PACSIN2, KHNYN, GNAI2, CCRL2, CMKLR1, PSAP, PPARD,
FAM20C, CYP1B1, IFNGR2, CEBPB, PLA2G7, CTSD, ABCC1, TMBIM1, TTYH3, OGFR, MAPKAPK2, LAMP1, CSF1R, TCIRG1, NINJ1, TSPAN4, GAA, SLC15A3, UNC93B1, GAK, SIRPA, LACTB, PIK3R5, TBC1D2B, SCPEP1,
MOB3C, NFKB2, IER3, ACP2, OLFML2B, TNFRSF14, FTL, SLC37A2, ICAM1, GRN, RELB, RNASE1, LILRB2, CD84, SLAMF8, PLXNB2, TPCN1, LILRB5, RAB7B, RRBP1, MAN2B1, RAPGEF1, TNS3, APLP2, SQOR,
ANXA11, PXDC1, FUCA1, TYROBP, SIGLEC1, CCR5, SPSB1, RP11-295K3.1, PKD2L1, TIMP2, IFI30, GM2A, RAB5C, NAGLU, PILRA, CXCL16, ARHGAP31, GBA1, PI4K2A, CD68, CD14, NR1H3, HCK, MYO9B, CTSZ,
PLXND1, FOSL2, IGF2R, FCGRT, LILRB4, CD63, ARHGEF2, SLC36A1, IL13RA1, NUCB1, VASP, TRIM25, HS1BP3, WDR81, TLN1, PFKFB3, FPR3, CTSS, TMEM51, CTSA, CYFIP1, TGOLN2, SRC, STAB1, MVP

Gene list: Mucolipidosis type 4
